Organism: Homo sapiens
Source: ChEA3 tissue library, circulatory
Content: genes co-expressed with the factor in samples of this tissue

Co-expressed genes (300):
PCNX4, CHD9, USP45, ZNF37A, TBL1XR1, TAOK1, NUFIP2, PEAK1, CPLANE1, DICER1, DST, SHPRH, MKLN1, ARHGAP5, RP11-9J18.1, CAPS2, PPIP5K2, C4BPB, BMS1P1, HAPSTR1, MYO9A, STK33, TIGD1, FGF13, NBEAL1,
PUS7L, NF1, LPP, ZNF814, UBE3A, SMAD2, KANSL1L, IGFL4, FER, MYSM1, VPS13D, ERVW-1, MON2, PTAR1, AGO3, ZNF445, CCDC125, PPM1A, SLC35A3, ZNF670-ZNF695, MED13, USF3, UBN2, GK5, ALMS1,
CHP2, APPL1, ZNF605, ZNF562, SHC4, AL023806.1, UTS2B, ZNF529, KMT2C, RBM12B, ZNF621, PRDM5, ZNF280D, DYNAP, ZNF154, MAGI2, UNC80, PANK3, DGKH, ZNF780B, RIF1, ZNF587B, CDKL5, INSYN2A, KIAA0825,
VPS13B, VPS13A, ZNF470, CCDC148, ATAD2B, RP11-453N18.1, AACSP1, PFN1P2, VPS54, PCNX1, DPY19L2P2, OLA1P3, CYB5R4, SMG1P3, NXNL2, ADH4, CTD-2554C21.2, CTD-2311M21.2, FAM135A, ASH1L, CCDC30, SMG1, ACSM6, AC024560.3, AC008072.1,
ARID2, ARHGEF12, RP11-504P24.3, AKR1B15, PURB, AKAP11, GPATCH2L, RBMS1, ZNF233, PDZD8, RP11-484L7.2, NHLRC2, SNX13, POLK, CFAP69, EFCAB13, ZNF480, HECTD2, B4GALNT2, FAM47E, ZNF44, RUFY3, MLH3, TEX9, ZNF441,
ZNF780A, WHAMMP2, RASA1, CFL1P1, ZNF546, SPATA6L, LHFPL5, TPH2, SERPINA10, RP11-646I6.3, CRYBG3, ZNF347, KIAA2012, ZDHHC17, CCDC171, PURA, DDHD1, FBXL4, CLN5, MBD5, RP11-455G16.1, SULT1C5P, SLC6A20, REV3L, GRIA1,
ZNF782, USP34, LRRC58, ABI2, BAZ2B, ARHGEF9, GALR1, CCDC83, DELEC1, BLTP1, ANGEL2, SYT15, NAA25, STK3, VNN3P, ANKLE1, LNPEP, GADL1, DNAJB14, LRRTM2, ACSM2A, JAK2, TTC34, SREK1, CCDC122,
SMAD5, FEM1B, SLC25A16, FAR2P2, PIKFYVE, CARINH, GOLGA2P11, MINDY2, PPP1R12A, ZNF788P, PGAP1, TSEN2, EPPIN, LRIG2, RP11-308D16.2, ZNF638, ATP10B, BCLAF3, TRIM33, FSD1L, AP000705.8, CLASP2, TRAPPC3L, UBR3, UEVLD,
CREB1, POU5F2, SMAD4, STRN, TAS2R64P, AP3B2, TRDMT1, ZNF440, BRWD1, SPEF2, GOLGA2P5, ZC3H14, APOL4, ASPA, NR2C2, STARD9, SMC5, TAS2R30, OR11A1, EYS, QSER1, NUDT16L2P, DMXL1, VPS26BP1, ZBTB37,
LRCH3, PTPRG, MTO1, ADGB, ZSCAN30, RASAL2, SPDYE5, MUC20, PCDHA4, SYNE1, LECT2, RAB21, BLOC1S6, ZNF587, DGKG, ZFYVE16, ZNF283, ARMC8, ZMYM6, RPAP2, TMC2, ZNF91, ODF2L, RP11-203I2.2, CD180,
RP11-124L9.2, ASB4, PIK3CA, RP5-1063M23.3, ANKRD20A19P, LASP1NB, ZEB2, CYB5R5, POLR1HASP, BMP2K, SLMAP, ZNF471, AFF4, TET1, FTO, EFHC1, ZNF431, AL354822.1, ZMYM2, S100PBP, GPR22, FNTA, EFCAB5, CHIC1, ATXN7,
KLF8, TET2, PHC3, NOPCHAP1, HLA-L, CNTLN, MTRFR, POU2F1, GLB1L3, RBAK, SAMD8, MTAP, ZNF106, ZNF264, RP11-420K10.1, GOLGA4, EFCAB6, AC092881.1, FAM13B, FMO5, SECISBP2L, RP1-37M3.8, RDH16, ROCK2, VPS13C

Transcription factor: CLOCK (clock circadian regulator)
